Organism: Homo sapiens
Source: Harmonizome dataset WikiPathways Pathways 2024
Set type: pathway
Association: protein-pathway associations from curated pathways
Measurement: association by literature curation

Genes (62):
APBB1IP, NCF2, SLC1A5, ZFP36L2, NRROS, SLC7A7, LOXL3, SFT2D2, IL18, CREB3L2, GUCA1ANB-GUCA1A, SPP1, CYTL1, LOC124907928, IL10RA, TGFBR1, IGSF6, CD4, STAT5A, LYL1, MAF, NCKAP1L, ADAP2, CXCL16, RPS6KA1,
LHFPL2, FKBP15, RBM47, ITGB2, CD84, TMEM106A, ELF4, HLX, RUNX3, PLEK, BIN2, GIMAP2, KCNE3, GAL3ST4, GPX1, RGS1, SAMSN1, IL13RA1, HCLS1, RNASE6, PPP1R18, DPYD, ABCC4, ITGAM, C1QC,
NPC2, CD37, TCIRG1, CAPG, SH2B3, GAPT, ITGAX, TNFRSF1B, C3, TYROBP, LGALS9C, PYCARD

Set: TYROBP causal network in microglia
Link: https://www.wikipathways.org/pathways/WP3945.html
